negative regulation of GDF15-GFRAL signaling pathway
Rattus norvegicus, Gene Ontology annotations

Any process that stops, prevents or reduces the frequency, rate or extent of GDF15-GFRAL signaling pathway.

Identifier: GO:0160145
Parent terms: is a negative regulation of signal transduction; is a regulation of cellular response to stress
Regulates: negatively regulates GDF15-GFRAL signaling pathway
Aspect: biological process
Evidence codes: IEA electronic annotation; ISO sequence orthology

Genes annotated directly (1):
- Mmp14 (matrix metallopeptidase 14): involved in, IEA; ISO
